Nef And Signal Transduction
Homo sapiens, Enrichr library Reactome Pathways 2024

Set type: genes taking part in a curated pathway
Resource: https://reactome.org/download-data

Genes (9):
PAK2 CD247 ELMO1 FYN LCK S100B RAC1 HCK DOCK2
